Organism: Mus musculus
Source: Gene Ontology annotations
Aspect: biological process
Evidence codes: IBA biological aspect of ancestor; IDA direct assay; IEA electronic annotation; IMP mutant phenotype; ISO sequence orthology; ISS sequence or structural similarity; NAS non-traceable author statement

Genes annotated directly (15):
- Ano5 (anoctamin 5): involved in, ISS; IEA; ISO
- Arl8b (ADP-ribosylation factor-like 8B): involved in, ISS; IEA; ISO
- Cav3 (caveolin 3): acts upstream of or within, IMP (occurs in cell of skeletal muscle; occurs in skeletal muscle tissue) PMID:19380584
- Chmp3 (charged multivesicular body protein 3): involved in, IEA
- Dysf (dysferlin): acts upstream of or within, IDA PMID:14506282; IDA PMID:24784578 | involved in, IMP PMID:12736685; IBA; IEA
- Fer1l5 (fer-1 like family member 5): involved in, IMP PMID:33182221; IBA
- Myh10 (myosin, heavy polypeptide 10, non-muscle): acts upstream of or within, IMP PMID:14617807
- Myh9 (myosin, heavy polypeptide 9, non-muscle): acts upstream of or within, IMP PMID:14617807 | involved in, IEA; ISO
- Myof (myoferlin): involved in, IMP PMID:17702744; IBA; IEA
- Smpd1 (sphingomyelin phosphodiesterase 1, acid lysosomal): involved in, IDA PMID:35705808; ISS; IEA; ISO
- Syt11 (synaptotagmin XI): involved in, IMP (occurs in astrocyte; part of response to wounding) PMID:26450452
- Syt7 (synaptotagmin VII): acts upstream of or within, IDA PMID:12925704 | involved in, ISO; IEA
- Trim72 (tripartite motif-containing 72): acts upstream of or within, IMP (occurs in cell of skeletal muscle; occurs in skeletal muscle tissue) PMID:19380584 | involved in, IMP PMID:19043407
- Vps4a (vacuolar protein sorting 4A): involved in, NAS PMID:24482116
- Vps4b (vacuolar protein sorting 4B): involved in, NAS PMID:24482116

Genes annotated directly: acts upstream of or within, ISO (6):
- Prf1 (perforin 1 (pore forming protein))
- Casp1 (caspase 1)
- Gzmc (granzyme C)
- Casp7 (caspase 7)
- Gzmb (granzyme B)
- Gsdmd (gasdermin D)

Genes annotated directly: involved in, IEA; ISO (10):
Chmp1a Chmp1b Chmp2a Chmp2b Chmp4c Chmp5 Chmp6 Chmp7 Rab3a Sytl4

Complexes and other annotated entities (1):
- VPS4A/B complex: involved in, NAS PMID:24482116

GO term: plasma membrane repair
The resealing of a cell plasma membrane after cellular wounding due to, for instance, mechanical stress.
Identifier: GO:0001778
Parent terms: is a plasma membrane organization; part of wound healing
